Organism: Saccharomyces cerevisiae S288C
Source: Gene Ontology annotations
Aspect: molecular function
Evidence codes: IEA electronic annotation; ISA sequence alignment

Genes annotated directly (1):
- AIM22: enables, IEA; ISA PMID:19570983

GO term: lipoate-protein ligase activity
Catalysis of the lipoylation of a protein in two steps: ATP + (R)-lipoate + a [lipoyl-carrier protein]-L-lysine = a [lipoyl-carrier protein]-N6-(lipoyl)lysine + AMP + diphosphate (overall reaction): (1) ATP + (R)-lipoate = lipoyl-AMP + diphosphate; (2) lipoyl-AMP + a [lipoyl-carrier protein]-L-lysine = a [lipoyl-carrier protein]-N6-(lipoyl)lysine + AMP.
Identifier: GO:0016979
Parent terms: is a acid-ammonia (or amide) ligase activity; is a catalytic activity, acting on a protein
